Organism: Homo sapiens
Source: Enrichr library DepMap CRISPR GeneDependency CellLines 2023
Set type: genes whose CRISPR knockout reduces the fitness of a cancer cell line
Resource: https://depmap.org/

Genes (274):
ACACA, ACSL3, ADAM11, ADAT2, ADAT3, ADSS2, AGAP2, APOC1, APOC2, ARF1, ARHGAP11A, ARMC5, ARPP19, ASCC3, ATP5MG, ATXN10, BRAT1, C18ORF21, C1D, C3orf38, C9orf78, CA5A, CAB39, CACNB3, CAD,
CAMLG, CAND1, CBLC, CBLL1, CCDC61, CCNB1IP1, CCNE1, CD2BP2, CDC42SE1, CEACAM16, CEACAM19, CEACAM8, CEND1, CFAP144, CHP1, CHTF8, CIAO2A, CIT, CITED4, CLCC1, CMC1, CNN2, CNOT7, COX6B1, COXFA4,
CROCC, CRTC3, CTDNEP1, CWC25, DCP2, DCPS, DDN, DDX17, DENND2D, DLST, DNAJA1, DNAJB6, DNAJC19, DNLZ, DSTN, E2F3, EAF1, EIF4H, ENO1, EP300, EPAS1, ERCC4, ESRRA, FAAP24, FAM229A,
FASN, FBLIM1, FERMT2, FOXA3, FUS, GATA3, GET1, GIPR, GLRX5, GOLGA6D, GOLGA8R, GOSR1, GPI, H2BC3, HAPLN2, HAPSTR1, HAX1, HEMK2, HERC2, HMGN1, HSD17B12, HSF1, HSPA13, ICE2, IDH3A,
IGFL2, IGFL3, IMMT, IMPDH2, INTS14, INTS15, ITGAV, ITGB5, JAZF1, JMJD6, KATNB1, KCNA10, KCTD10, KDM8, KDSR, KGD4, KIF18B, KMT2D, KRABD5, KRTAP5-1, KRTAP5-3, LCE1B, LENG8, LGALS9, LGALS9B,
LLPH, LMNA, LRRC37A3, LST1, MANF, MAPRE1, MATR3, MBTPS2, METTL17, MIX23, MPP3, MPRIP, MRE11, MRPL50, MT1G, MTCH2, MYH11, MYPOP, NAMPT, NDUFA13, NDUFA6, NDUFA8, NDUFB4, NDUFV1, NFATC2IP,
NFE2L3, NFRKB, NGLY1, NMNAT1, NSMCE1, NUP35, NUP37, NUTM2A, OR10A4, OR10C1, OR1E2, OR4C46, OR4D9, OR4K15, OR4N2, OR51I2, ORC3, PARN, PDCD5, PDCD6, PDCL3, PEF1, PFDN4, PGLYRP1, PIN4,
PNKP, PNRC2, POLR1G, POM121, POTEH, PPP1CC, PPP1R13L, PPP6R3, PRAMEF18, PRAMEF20, PRSS50, PSG4, PSG6, PSMD10, PSME1, PSMF1, PTP4A2, PYM1, RAD51B, RASA4, RBM18, RCOR2, RFC1, RHOA, RIF1,
RNF168, RNF25, RPRD1B, RSAD1, RTN2, SACK1D, SCG5, SCGB2B2, SDHAF2, SDHB, SFTA2, SHLD1, SHLD2, SLC25A38, SLC25A5, SLC30A7, SLC44A3, SLC4A7, SLC6A6, SLFNL1, SMARCC1, SNRPA, SPAG5, SPTSSA, SSBP3,
STAMBP, STX4, SUZ12, TACC3, TBX6, TEAD1, TEDC1, THOC6, TIMM8A, TIPARP, TKT, TLCD1, TLN1, TMSB10, TNPO1, TRAF2, TRIP13, TRIR, TROAP, TSPYL5, TUBD1, TUBE1, TXNRD1, UBA5, UBE2S,
UBE2V1, UBIAD1, UBR5, UFC1, UFL1, UFM1, UMPS, VEZT, VPS36, VTI1B, WAC, WASHC2C, WDR54, WDR73, XRCC2, YPEL1, ZC3H3, ZDHHC8, ZNF180, ZNF273, ZNF285, ZNF468, ZNF674, ZNHIT1

Gene set: SNU-738
